Organism: Mus musculus
Source: Mouse Genome Informatics, Mammalian Phenotype annotations of single-gene genotypes

Genes whose perturbation gives this phenotype (30):
- Aebp2 (AE binding protein 2): Aebp2<Gt(BC0681)Wtsi>/Aebp2<+> PMID:21949878
- Ap3b1 (adaptor-related protein complex 3, beta 1 subunit): Ap3b1<tm1Sms>/Ap3b1<tm1Sms> PMID:15537701; Ap3b1<pe-rim2>/Ap3b1<pe-rim2> PMID:9434937; Ap3b1<pe>/Ap3b1<pe-6J>; 1 more
- Atox1 (antioxidant 1 copper chaperone): Atox1<Gt(IRESBetageo)3Pgr>/Atox1<Gt(IRESBetageo)3Pgr> PMID:11391006
- Atp7b (ATPase, copper transporting, beta polypeptide): Atp7b<tx>/Atp7b<tx> PMID:6863890
- Bcl2 (B cell leukemia/lymphoma 2): Bcl2<tm1Sjk>/Bcl2<tm1Sjk> PMID:8402909; Bcl2<tm1Tsu>/Bcl2<tm1Tsu> PMID:7812968
- Bloc1s4 (biogenesis of lysosomal organelles complex-1, subunit 4, cappuccino): Bloc1s4<cno>/Bloc1s4<cno> PMID:11110696
- Bloc1s5 (biogenesis of lysosomal organelles complex-1, subunit 5, muted): Bloc1s5<mu>/Bloc1s5<mu> PMID:11912185
- dj: dj/dj
- Fig4 (FIG4 phosphoinositide 5-phosphatase): Fig4<plt1>/Fig4<plt1> PMID:21655088
- Gli3 (GLI-Kruppel family member GLI3): Gli3<Mos1>/Gli3<+> PMID:18397875
- Hps5 (HPS5, biogenesis of lysosomal organelles complex 2 subunit 2): Hps5<ru2-4Btlr>/Hps5<ru2-4Btlr>
- Kitl (kit ligand): Kitl<Sl-18H>/Kitl<+>
- Lyst (lysosomal trafficking regulator): Lyst<bg-11J>/Lyst<bg-11J>; Lyst<bg-8J>/Lyst<bg-8J>
- Magoh (mago homolog, exon junction complex core component): Magoh<Mos2>/Magoh<+> PMID:20364144; Magoh<Gt(AG0150)Wtsi>/Magoh<+> PMID:20364144; Magoh<Gt(AT0027)Wtsi>/Magoh<+> PMID:20364144; 1 more
- Mbtps1 (membrane-bound transcription factor peptidase, site 1): Mbtps1<wrt>/Mbtps1<wrt> PMID:19202076
- Mitf (melanogenesis associated transcription factor): Mitf<mi-sp>/Mitf<mi-sp>; Mitf<Mi-wh>/Mitf<mi-sp>; Mitf<Mi>/Mitf<mi-sp>
- Myo5a (myosin VA): Myo5a<tm1e(KOMP)Wtsi>/Myo5a<tm1e(KOMP)Wtsi> PMID:23349704
- Pah (phenylalanine hydroxylase): Pah<enu2>/Pah<enu2> PMID:8375656; Pah<enu3>/Pah<enu3> PMID:8375656
- Pax3 (paired box 3): Pax3<Sp-1Xzg>/Pax3<+> PMID:21867959
- Pax6 (paired box 6): Pax6<Sey-Dey>/Pax6<+> PMID:103464
- Pcbd1 (pterin 4 alpha carbinolamine dehydratase/dimerization cofactor of hepatocyte nuclear factor 1 alpha (TCF1) 1): Pcbd1<tm1Grc>/Pcbd1<tm1Grc> PMID:12011081
- Rab27a (RAB27A, member RAS oncogene family): Rab27a<cct>/Rab27a<cct> PMID:17090228
- Sema3c (sema domain, immunoglobulin domain (Ig), short basic domain, secreted, (semaphorin) 3C): Sema3c<L605P>/Sema3c<L605P> PMID:15548583
- Slc24a5 (solute carrier family 24, member 5): Slc24a5<tm1Lex>/Slc24a5<tm1Lex> PMID:18424845
- Slc45a2 (solute carrier family 45, member 2): Slc45a2<uw-4J>/Slc45a2<uw-4J>; Slc45a2<uw-5J>/Slc45a2<uw-5J>; Slc45a2<uw-Btlr>/Slc45a2<uw-Btlr>; 3 more
- Sox10 (SRY (sex determining region Y)-box 10): Sox10<tm1Weg>/Sox10<+> PMID:16586440
- Tbx19 (T-box 19): Tbx19<tm1Jdr>/Tbx19<tm1Jdr> PMID:12651892
- Tyr (tyrosinase): Tyr<c-p>/Tyr<c-p>; Tyr<c>/Tyr<c-ch62H>
- Vps33a (VPS33A CORVET/HOPS core subunit): Vps33a<bf>/Vps33a<bf> PMID:12538872
- wn (white nose): wn/wn PMID:10384053

Further genes annotated to more specific terms (57):
Tyrp1, Kit, Prkcq, Bloc1s6, Rgsc269, Gas1, Rack1, Rgsc398, Rgsc394, Hps6, Dtnbp1, anem, Tpcn2, Rgsc767, Cal7, Vsx2, Rab38, Rgsc713, Mut1305, Mut1488, Bloc1s3, Hps1, Q, Tas6, rdp,
Gsfwt, Ap3d1, Myo10, Rgsc755, Mut1139, Mut495, Rgsc662, Sema4a, Mut1679, Fscn1, Skc43, Oca2, ples, Mhdasco7, Hcfc1, oda, Mysm1, Whto, Dock7, Gena160, Pedc, Rgsc510, Mut607, uwl, Rgsc1520,
Fgfr2, skc15, Mut640, Snai2, chtl, Mc1r, Nf1

Phenotype: hypopigmentation
dilution of pigment in any or all tissues or a part of a tissue
Identifier: MP:0005408
Parent terms: is a pigmentation phenotype
Child terms with annotated genes: decreased eye pigmentation (27); decreased tail pigmentation (28); decreased ear pigmentation (22); decreased foot pigmentation (8); decreased skin pigmentation (21)
